Organism: Arabidopsis thaliana
Source: miEAA, miRBase Seed family mature

microRNAs (1):
- ath-miR8175

microRNA set: AUCCCCG
